# BI-2536

Organism: Homo sapiens
Source: DSigDB
Evidence: kinase inhibitor profiling, Kinome Scan panel

Targets (30):
- ALK (ALK receptor tyrosine kinase): Kd 160.0 nM
- CAMKK1 (calcium/calmodulin dependent protein kinase kinase 1): Kd 22.0 nM
- CAMKK2 (calcium/calmodulin dependent protein kinase kinase 2): Kd 23.0 nM
- CLK1 (CDC like kinase 1): Kd 940.0 nM
- CLK2 (CDC like kinase 2): Kd 460.0 nM
- CLK3 (CDC like kinase 3): Kd 630.0 nM
- CSNK1E (casein kinase 1 epsilon): Kd 380.0 nM
- DAPK1 (death associated protein kinase 1): Kd 540.0 nM
- DAPK2 (death associated protein kinase 2): Kd 930.0 nM
- DAPK3 (death associated protein kinase 3): Kd 130.0 nM
- EGFR (epidermal growth factor receptor): Kd 630.0 nM; Kd 240.0 nM; Kd 360.0 nM
- EIF2AK2 (eukaryotic translation initiation factor 2 alpha kinase 2): Kd 460.0 nM
- GAK (cyclin G associated kinase): Kd 180.0 nM
- GRK7 (G protein-coupled receptor kinase 7): Kd 850.0 nM
- MAP3K19 (mitogen-activated protein kinase kinase kinase 19): Kd 480.0 nM
- MYLK (myosin light chain kinase): Kd 97.0 nM
- NEK3 (NIMA related kinase 3): Kd 720.0 nM
- NIM1K (NIM1 serine/threonine protein kinase): Kd 770.0 nM
- PIP4K2C (phosphatidylinositol-5-phosphate 4-kinase type 2 gamma): Kd 110.0 nM
- PLK1 (polo like kinase 1): Kd 0.19 nM
- PLK2 (polo like kinase 2): Kd 0.81 nM
- PLK3 (polo like kinase 3): Kd 4.0 nM
- PRKD1 (protein kinase D1): Kd 320.0 nM
- PRKD2 (protein kinase D2): Kd 510.0 nM
- PRKD3 (protein kinase D3): Kd 350.0 nM
- PTK2 (protein tyrosine kinase 2): Kd 150.0 nM
- PTK2B (protein tyrosine kinase 2 beta): Kd 310.0 nM
- RPS6KA2 (ribosomal protein S6 kinase A2): Kd 700.0 nM
- RPS6KA4 (ribosomal protein S6 kinase A4): Kd 12.0 nM
- RPS6KA5 (ribosomal protein S6 kinase A5): Kd 270.0 nM
